Gene list: Outer Medullary Collecting Duct Intercalated Cell Type A (id:482)
Species: Homo sapiens
Database: Enrichr library HuBMAP ASCT plus B augmented w RNAseq Coexpression
Set type: marker genes of a cell type
Resource: https://hubmapconsortium.github.io/ccf-asct-reporter/

Genes (101):
- AHSP (alpha hemoglobin stabilizing protein)
- AKAP19 (A-kinase anchoring protein 19)
- ALAS2 (5'-aminolevulinate synthase 2)
- ALPL (alkaline phosphatase, biomineralization associated)
- AMY2B (amylase alpha 2B)
- AQP1 (aquaporin 1 (Colton blood group))
- ASXL3 (ASXL transcriptional regulator 3)
- AVPR1A (arginine vasopressin receptor 1A)
- BAZ2B (bromodomain adjacent to zinc finger domain 2B)
- CA1 (carbonic anhydrase 1)
- CALCA (calcitonin related polypeptide alpha)
- CALCRL (calcitonin receptor like receptor)
- CCND2 (cyclin D2)
- CD34 (CD34 molecule)
- CD93 (CD93 molecule)
- CELF2 (CUGBP Elav-like family member 2)
- CLDN10 (claudin 10)
- COL14A1 (collagen type XIV alpha 1 chain)
- CPA3 (carboxypeptidase A3)
- CR1L (complement C3b/C4b receptor 1 like)
- CYYR1 (cysteine and tyrosine rich 1)
- DACH1 (dachshund family transcription factor 1)
- EPB42 (erythrocyte membrane protein band 4.2)
- F13A1 (coagulation factor XIII A chain)
- FAM124B (family with sequence similarity 124 member B)
- FAM13A (family with sequence similarity 13 member A)
- FAXDC2 (fatty acid hydroxylase domain containing 2)
- FLT1 (fms related receptor tyrosine kinase 1)
- FOXI2 (forkhead box I2)
- FRY (FRY microtubule binding protein)
- GJA4 (gap junction protein alpha 4)
- GSTM2 (glutathione S-transferase mu 2)
- GYPA (glycophorin A (MNS blood group))
- GYPB (glycophorin B (MNS blood group))
- HBA1 (hemoglobin subunit alpha 1)
- HBA2 (hemoglobin subunit alpha 2)
- HBB (hemoglobin subunit beta)
- HBM (hemoglobin subunit mu)
- HEMGN (hemogen)
- HEPACAM2 (HEPACAM family member 2)
- IFIT1B (interferon induced protein with tetratricopeptide repeats 1B)
- IL5RA (interleukin 5 receptor subunit alpha)
- IRAK3 (interleukin 1 receptor associated kinase 3)
- ITGA9 (integrin subunit alpha 9)
- ITM2A (integral membrane protein 2A)
- KANSL1L (KAT8 regulatory NSL complex subunit 1 like)
- KCNE3 (potassium voltage-gated channel subfamily E regulatory subunit 3)
- KDR (kinase insert domain receptor)
- KIT (KIT proto-oncogene, receptor tyrosine kinase)
- KL (klotho)
- KLHL3 (kelch like family member 3)
- LDB2 (LIM domain binding 2)
- LOXHD1 (lipoxygenase homology PLAT domains 1)
- LRRC4 (leucine rich repeat containing 4)
- LTF (lactotransferrin)
- LYVE1 (lymphatic vessel endothelial hyaluronan receptor 1)
- MMRN1 (multimerin 1)
- MS4A6A (membrane spanning 4-domains A6A)
- MYCT1 (MYC target 1)
- N4BP2L2 (NEDD4 binding protein 2 like 2)
- NHSL2 (NHS like 2)
- P2RY14 (purinergic receptor P2Y14)
- PCMTD1 (protein-L-isoaspartate (D-aspartate) O-methyltransferase domain containing 1)
- PELI2 (pellino E3 ubiquitin protein ligase family member 2)
- PKHD1L1 (PKHD1 like 1)
- PLVAP (plasmalemma vesicle associated protein)
- PLXDC2 (plexin domain containing 2)
- PREX2 (phosphatidylinositol-3,4,5-trisphosphate dependent Rac exchange factor 2)
- PROM1 (prominin 1)
- RASGEF1B (RasGEF domain family member 1B)
- RIC3 (RIC3 acetylcholine receptor chaperone)
- RORA (RAR related orphan receptor A)
- RUNX1T1 (RUNX1 partner transcriptional co-repressor 1)
- SATB1 (SATB homeobox 1)
- SELP (selectin P)
- SESN3 (sestrin 3)
- SFRP2 (secreted frizzled related protein 2)
- SH3BGRL2 (SH3 domain binding glutamate rich protein like 2)
- SHE (Src homology 2 domain containing E)
- SLC12A1 (solute carrier family 12 member 1)
- SLC26A7 (solute carrier family 26 member 7)
- SLC34A2 (solute carrier family 34 member 2)
- SLC40A1 (solute carrier family 40 member 1)
- SLC4A1 (solute carrier family 4 member 1 (Diego blood group))
- SNCA (synuclein alpha)
- SOX6 (SRY-box transcription factor 6)
- SPTA1 (spectrin alpha, erythrocytic 1)
- TAL1 (TAL bHLH transcription factor 1, erythroid differentiation factor)
- TCF4 (transcription factor 4)
- TSPAN18 (tetraspanin 18)
- UBXN10 (UBX domain protein 10)
- ZMAT1 (zinc finger matrin-type 1)
- ZNF117 (zinc finger protein 117)
- ZNF135 (zinc finger protein 135)
- ZNF154 (zinc finger protein 154)
- ZNF397 (zinc finger protein 397)
- ZNF493 (zinc finger protein 493)
- ZNF506 (zinc finger protein 506)
- ZNF626 (zinc finger protein 626)
- ZNF662 (zinc finger protein 662)
- ZNF844 (zinc finger protein 844)
